GO term: urea transport
Species: Arabidopsis thaliana
Database: Gene Ontology annotations
Description: The directed movement of urea into, out of or within the cell. Urea is the water-soluble compound H2N-CO-NH2.
Identifier: GO:0015840
Parent terms: is a one-carbon compound transport; is a nitrogen compound transport
Child terms with annotated genes: urea transmembrane transport (5)
Aspect: biological process
Evidence codes: IDA direct assay; IGI genetic interaction

Genes annotated directly (3):
- GAMMA-TIP (gamma tonoplast intrinsic protein): acts upstream of or within, IGI with SGD:S000001008 PMID:12860388
- TIP5;1 (tonoplast intrinsic protein 5;1): acts upstream of or within, IDA PMID:19022253
- TIP1;3 (tonoplast intrinsic protein 1;3): acts upstream of or within, IDA PMID:19022253

Further genes annotated to more specific terms (2):
- DUR3 (urea-proton symporter DEGRADATION OF UREA 3 (DUR3))
- NIP6;1 (NOD26-like intrinsic protein 6;1)
